Singleton-Merten dysplasia
Homo sapiens, Orphanet rare diseases and associated genes

Singleton-Merten dysplasia is characterized by dental dysplasia, progressive calcification of the thoracic aorta with stenosis, osteoporosis and expansion of the marrow cavities in hand bones. Additional features included generalized muscle weakness and atrophy, and chronic psoriasiform skin eruptions. It has been reported in four unrelated patients (male and female) and in a family with multiple affected members (male).

Identifier: ORPHA:85191
Parent terms: is a Primary bone dysplasia with decreased bone density; is a Type 1 interferonopathy; is a Type 1 interferonopathy of childhood

Associated genes (2):
- IFIH1 (interferon induced with helicase C domain 1): disease-causing germline mutation(s) (gain of function), PMID:25620204
- RIGI (RNA sensor RIG-I): disease-causing germline mutation(s), PMID:25620203
